Set: SCF ubiquitin ligase complex
Species: Homo sapiens
Database: Harmonizome dataset GO Cellular Component Annotations 2025
Description: A ubiquitin ligase complex in which a cullin from the Cul1 subfamily and a RING domain protein form the catalytic core; substrate specificity is conferred by a Skp1 adaptor and an F-box protein. SCF complexes are involved in targeting proteins for degradation by the proteasome. The best characterized complexes are those from yeast and mammals (with core subunits named Cdc53/Cul1, Rbx1/Hrt1/Roc1). (Gene Ontology, GO_0019005)
Link: http://amigo.geneontology.org/amigo/term/GO:0019005
Set type: cellular component
Association: gene-cellular component associations from curated gene annotations
Measurement: association by literature curation

Genes (59):
AMN1, ARIH1, BTRC, CCNF, CKS1B, CKS2, CUL1, CUL2, CUL5, DAW1, DMAC2, FBH1, FBXL13, FBXL14, FBXL15, FBXL16, FBXL17, FBXL19, FBXL2, FBXL20, FBXL3, FBXL4, FBXL5, FBXL6, FBXL7,
FBXO15, FBXO17, FBXO2, FBXO25, FBXO27, FBXO3, FBXO31, FBXO32, FBXO38, FBXO39, FBXO4, FBXO42, FBXO44, FBXO45, FBXO48, FBXO6, FBXO7, FBXO9, FBXW11, FBXW4, FBXW5, FBXW7, NCCRP1, PRKN, RBX1,
SKP1, SPSB1, SPSB2, SPSB3, SPSB4, TMEM183A, TRIM21, USP47, UXT
